# L-glutamate N-acetyltransferase activity, acting on acetyl-L-ornithine as donor

Organism: Dictyostelium discoideum
Source: Gene Ontology annotations
Aspect: molecular function
Evidence codes: IEA electronic annotation

Catalysis of the reaction: N2-acetyl-L-ornithine + L-glutamate = N-acetyl-L-glutamate + L-ornithine.

Genes annotated directly (1):
- argJ (N-acetylglutamate synthetase): enables, IEA

Identifier: GO:0004358
Synonyms: 2-N-acetyl-L-ornithine:L-glutamate N-acetyltransferase activity; acetyl-L-glutamate:acetyl-L-ornithine transacetylase activity; acetylglutamate-acetylornithine transacetylase activity; acetylglutamic-acetylornithine transacetylase activity; acetylornithine glutamate acetyltransferase activity; alpha-N-acetyl-L-ornithine:L-glutamate N-acetyltransferase activity
Parent terms: is a L-amino-acid N-acetyltransferase activity
